Organism: Mus musculus
Source: Gene Ontology annotations
Aspect: biological process
Evidence codes: IEA electronic annotation; ISO sequence orthology

Genes annotated directly (1):
- Ppp1r10 (protein phosphatase 1, regulatory subunit 10): involved in, IEA; ISO

GO term: negative regulation of mitotic DNA damage checkpoint
Any process that stops, prevents or reduces the frequency, rate or extent of mitotic DNA damage checkpoint.
Identifier: GO:1904290
Synonyms: down regulation of mitotic DNA damage checkpoint; down-regulation of mitotic DNA damage checkpoint; downregulation of mitotic DNA damage checkpoint
Parent terms: is a negative regulation of cell cycle process; is a positive regulation of mitotic cell cycle; is a regulation of mitotic DNA damage checkpoint; is a negative regulation of DNA damage checkpoint
Regulates: negatively regulates mitotic DNA damage checkpoint signaling
